Curated Gene Ontology annotations of one organism
Evidence codes: IDA direct assay

rolling circle single-stranded viral DNA replication (biological process, GO:0039684)
- C1 (Replication-associated protein A): involved in, IDA PMID:23679984

Organism: Maize streak virus - [South Africa]
